microRNA set: GO0043679 axon terminus
Species: Mus musculus
Database: miEAA, miRWalk GO mature

microRNAs (17):
mmu-let-7b-5p mmu-miR-124-3p mmu-miR-149-5p mmu-miR-15a-5p mmu-miR-181a-5p mmu-miR-223-3p mmu-miR-24-3p mmu-miR-26a-5p mmu-miR-30e-5p mmu-miR-324-3p mmu-miR-340-5p mmu-miR-362-5p mmu-miR-425-5p mmu-miR-503-5p mmu-miR-541-5p mmu-miR-758-3p mmu-miR-7b-5p
